microRNA set: GO0003219 cardiac right ventricle formation
Species: Rattus norvegicus
Database: miEAA, miRWalk GO mature

microRNAs (1):
rno-miR-34a-5p
